# OPC L1-6 PDGFRA COL20A1 - Brain

Organism: Homo sapiens
Source: Enrichr library HuBMAP ASCTplusB augmented 2022
Set type: marker genes of a cell type
Resource: https://hubmapconsortium.github.io/ccf-asct-reporter/

Genes (103):
- ABCA2 (ATP binding cassette subfamily A member 2)
- ABCA3 (ATP binding cassette subfamily A member 3)
- ACAP3 (ArfGAP with coiled-coil, ankyrin repeat and PH domains 3)
- ADGRB2 (adhesion G protein-coupled receptor B2)
- ADGRL1 (adhesion G protein-coupled receptor L1)
- AGAP1 (ArfGAP with GTPase domain, ankyrin repeat and PH domain 1)
- AIF1L (allograft inflammatory factor 1 like)
- ANKRD13B (ankyrin repeat domain 13B)
- APBB1 (amyloid beta precursor protein binding family B member 1)
- APC2 (APC regulator of Wnt signaling pathway 2)
- APLP1 (amyloid beta precursor like protein 1)
- ARHGAP39 (Rho GTPase activating protein 39)
- ARVCF (ARVCF delta catenin family member)
- ASIC1 (acid sensing ion channel subunit 1)
- B4GALNT4 (beta-1,4-N-acetyl-galactosaminyltransferase 4)
- BAHCC1 (BAH domain and coiled-coil containing 1)
- BOK (BCL2 family apoptosis regulator BOK)
- BRSK2 (BR serine/threonine kinase 2)
- CADM4 (cell adhesion molecule 4)
- CASKIN1 (CASK interacting protein 1)
- CASKIN2 (CASK interacting protein 2)
- CASTOR3P (CASTOR family member 3, pseudogene)
- CDC42EP4 (CDC42 effector protein 4)
- CELSR2 (cadherin EGF LAG seven-pass G-type receptor 2)
- CERS1 (ceramide synthase 1)
- CKB (creatine kinase B)
- CNIH2 (cornichon family AMPA receptor auxiliary protein 2)
- CRMP1 (collapsin response mediator protein 1)
- CRTC1 (CREB regulated transcription coactivator 1)
- CSPG5 (chondroitin sulfate proteoglycan 5)
- DAB2IP (DAB2 interacting protein)
- DGCR6 (DiGeorge syndrome critical region gene 6)
- DNAJB2 (DnaJ heat shock protein family (Hsp40) member B2)
- DPYSL4 (dihydropyrimidinase like 4)
- DPYSL5 (dihydropyrimidinase like 5)
- EBF4 (EBF transcription factor 4)
- ENHO (energy homeostasis associated)
- EVI5L (ecotropic viral integration site 5 like)
- FAAH (fatty acid amide hydrolase)
- FAM168A (family with sequence similarity 168 member A)
- FAM222A (family with sequence similarity 222 member A)
- FGFR3 (fibroblast growth factor receptor 3)
- FLRT1 (fibronectin leucine rich transmembrane protein 1)
- GJC2 (gap junction protein gamma 2)
- GNAZ (G protein subunit alpha z)
- GPRC5B (G protein-coupled receptor class C group 5 member B)
- HDAC11 (histone deacetylase 11)
- HIP1R (huntingtin interacting protein 1 related)
- IL17D (interleukin 17D)
- IL17RB (interleukin 17 receptor B)
- IPO13 (importin 13)
- IZUMO4 (IZUMO family member 4)
- KCNH2 (potassium voltage-gated channel subfamily H member 2)
- KCTD2 (potassium channel tetramerization domain containing 2)
- KIF25 (kinesin family member 25)
- LRRC4B (leucine rich repeat containing 4B)
- LRRC75B (leucine rich repeat containing 75B)
- MAN2A2 (mannosidase alpha class 2A member 2)
- MANEAL (mannosidase endo-alpha like)
- MAP6D1 (MAP6 domain containing 1)
- MAPK8IP1 (mitogen-activated protein kinase 8 interacting protein 1)
- MAPK8IP3 (mitogen-activated protein kinase 8 interacting protein 3)
- MAPRE3 (microtubule associated protein RP/EB family member 3)
- MARCKSL1 (MARCKS like 1)
- MPP2 (MAGUK p55 scaffold protein 2)
- MTSS2 (MTSS I-BAR domain containing 2)
- MVB12B (multivesicular body subunit 12B)
- NACAD (NAC alpha domain containing)
- NECTIN1 (nectin cell adhesion molecule 1)
- NLGN2 (neuroligin 2)
- PACS2 (phosphofurin acidic cluster sorting protein 2)
- PALM (paralemmin)
- PAQR4 (progestin and adipoQ receptor family member 4)
- PARD6A (par-6 family cell polarity regulator alpha)
- PCBP4 (poly(rC) binding protein 4)
- PHLPP1 (PH domain and leucine rich repeat protein phosphatase 1)
- PIP4K2A (phosphatidylinositol-5-phosphate 4-kinase type 2 alpha)
- PLXNB1 (plexin B1)
- PLXNB3 (plexin B3)
- PODXL2 (podocalyxin like 2)
- PPFIA3 (PPFI scaffold protein A3)
- PPP1R3F (protein phosphatase 1 regulatory subunit 3F)
- RAB11FIP3 (RAB11 family interacting protein 3)
- RALGDS (ral guanine nucleotide dissociation stimulator)
- RHBDL3 (rhomboid like 3)
- ROGDI (rogdi atypical leucine zipper)
- SALL2 (spalt like transcription factor 2)
- SBF1 (SET binding factor 1)
- SEMA4G (semaphorin 4G)
- SEPTIN5 (septin 5)
- SLC31A2 (solute carrier family 31 member 2)
- SLC6A8 (solute carrier family 6 member 8)
- SLC6A9 (solute carrier family 6 member 9)
- STMN3 (stathmin 3)
- TGFA (transforming growth factor alpha)
- THRA (thyroid hormone receptor alpha)
- TMCC2 (transmembrane and coiled-coil domain family 2)
- TMEM121 (transmembrane protein 121)
- TMEM198 (transmembrane protein 198)
- TPPP3 (tubulin polymerization promoting protein family member 3)
- TPRN (taperin)
- WSCD1 (WSC domain sialate O sulfotransferase 1)
- ZNF653 (zinc finger protein 653)
